Organism: Homo sapiens
Source: miEAA, GO Annotations indirect mature

microRNAs (175):
hsa-miR-10a-3p, hsa-miR-1207-5p, hsa-miR-124-3p, hsa-miR-1247-3p, hsa-miR-1249-5p, hsa-miR-125b-5p, hsa-miR-1271-5p, hsa-miR-133a-3p, hsa-miR-133a-5p, hsa-miR-133b, hsa-miR-140-3p, hsa-miR-143-3p, hsa-miR-145-5p, hsa-miR-155-5p, hsa-miR-17-3p, hsa-miR-181a-5p, hsa-miR-181b-5p, hsa-miR-181c-5p, hsa-miR-181d-5p, hsa-miR-182-5p, hsa-miR-1825, hsa-miR-184, hsa-miR-185-3p, hsa-miR-186-3p, hsa-miR-186-5p,
hsa-miR-1908-5p, hsa-miR-1909-3p, hsa-miR-1915-3p, hsa-miR-192-5p, hsa-miR-193b-5p, hsa-miR-197-3p, hsa-miR-199a-5p, hsa-miR-199b-5p, hsa-miR-200b-3p, hsa-miR-21-5p, hsa-miR-2114-5p, hsa-miR-2115-5p, hsa-miR-214-3p, hsa-miR-215-5p, hsa-miR-221-3p, hsa-miR-24-3p, hsa-miR-26b-5p, hsa-miR-299-3p, hsa-miR-29a-3p, hsa-miR-29b-3p, hsa-miR-29c-3p, hsa-miR-3064-5p, hsa-miR-30a-5p, hsa-miR-3165, hsa-miR-3170,
hsa-miR-3180, hsa-miR-3180-3p, hsa-miR-3180-5p, hsa-miR-3196, hsa-miR-326, hsa-miR-34a-5p, hsa-miR-34c-5p, hsa-miR-3605-3p, hsa-miR-3619-5p, hsa-miR-3652, hsa-miR-3663-3p, hsa-miR-3677-3p, hsa-miR-3686, hsa-miR-3692-3p, hsa-miR-3919, hsa-miR-4262, hsa-miR-4264, hsa-miR-4265, hsa-miR-4283, hsa-miR-4284, hsa-miR-429, hsa-miR-4292, hsa-miR-4296, hsa-miR-4308, hsa-miR-4322,
hsa-miR-4430, hsa-miR-4446-3p, hsa-miR-4456, hsa-miR-4489, hsa-miR-4492, hsa-miR-4498, hsa-miR-449a, hsa-miR-449b-5p, hsa-miR-4505, hsa-miR-4533, hsa-miR-4649-3p, hsa-miR-4656, hsa-miR-4673, hsa-miR-4681, hsa-miR-4685-5p, hsa-miR-4694-3p, hsa-miR-4705, hsa-miR-4706, hsa-miR-4707-5p, hsa-miR-4716-5p, hsa-miR-4721, hsa-miR-4722-5p, hsa-miR-4731-5p, hsa-miR-4736, hsa-miR-4743-5p,
hsa-miR-4747-5p, hsa-miR-4749-5p, hsa-miR-4763-3p, hsa-miR-4770, hsa-miR-4778-5p, hsa-miR-4781-3p, hsa-miR-4797-3p, hsa-miR-4804-5p, hsa-miR-5001-5p, hsa-miR-5008-5p, hsa-miR-501-3p, hsa-miR-502-3p, hsa-miR-5088-5p, hsa-miR-509-3-5p, hsa-miR-5093, hsa-miR-5195-3p, hsa-miR-5196-5p, hsa-miR-520a-5p, hsa-miR-520d-5p, hsa-miR-524-5p, hsa-miR-525-5p, hsa-miR-539-5p, hsa-miR-545-5p, hsa-miR-548au-3p, hsa-miR-5588-3p,
hsa-miR-5589-5p, hsa-miR-570-3p, hsa-miR-5787, hsa-miR-583, hsa-miR-6079, hsa-miR-6085, hsa-miR-6088, hsa-miR-626, hsa-miR-638, hsa-miR-6501-3p, hsa-miR-6504-5p, hsa-miR-6507-5p, hsa-miR-6515-5p, hsa-miR-663a, hsa-miR-671-5p, hsa-miR-6721-5p, hsa-miR-6722-3p, hsa-miR-6746-3p, hsa-miR-6764-5p, hsa-miR-6779-3p, hsa-miR-6784-3p, hsa-miR-6787-5p, hsa-miR-6791-5p, hsa-miR-6792-5p, hsa-miR-6797-5p,
hsa-miR-6801-5p, hsa-miR-6802-3p, hsa-miR-6805-5p, hsa-miR-6813-5p, hsa-miR-6816-5p, hsa-miR-6828-5p, hsa-miR-6832-5p, hsa-miR-6837-5p, hsa-miR-6842-3p, hsa-miR-6846-5p, hsa-miR-6848-5p, hsa-miR-6855-5p, hsa-miR-6862-3p, hsa-miR-6876-3p, hsa-miR-6880-5p, hsa-miR-6890-5p, hsa-miR-7113-5p, hsa-miR-7150, hsa-miR-7162-3p, hsa-miR-760, hsa-miR-761, hsa-miR-762, hsa-miR-7847-3p, hsa-miR-8071, hsa-miR-96-5p

microRNA set: regulation of microvillus assembly (GO:0032534)
